Organism: Gallus gallus
Source: Gene Ontology annotations
Aspect: biological process
Evidence codes: IEA electronic annotation

Genes annotated directly (1):
- GSN (gelsolin): involved in, IEA

Further genes annotated to more specific terms (3):
- RIPOR2 (RHO family interacting cell polarization regulator 2)
- DOCK8 (dedicator of cytokinesis 8)
- ABL1 (ABL proto-oncogene 1, non-receptor tyrosine kinase)

GO term: regulation of establishment of T cell polarity
Any process that modulates the frequency, rate or extent of establishment of T cell polarity.
Identifier: GO:1903903
Synonyms: regulation of establishment of T lymphocyte polarity; regulation of establishment of T-cell polarity; regulation of establishment of T-lymphocyte polarity; regulation of T cell polarization; regulation of T lymphocyte polarization; regulation of T-cell polarization
Parent terms: is a regulation of establishment of cell polarity
Regulates: regulates establishment of T cell polarity
Child terms with annotated genes: negative regulation of establishment of T cell polarity (1); positive regulation of establishment of T cell polarity (2)
